Gene list: PC(18:0/20:0)
Species: Homo sapiens
Database: Harmonizome dataset HMDB Metabolites of Enzymes
Link: http://www.hmdb.ca/metabolites/HMDB08043
Set type: metabolite
Association: protein-metabolite associations by manual literature curation
Measurement: association by literature curation

Genes (77):
PITPNM2, PCTP, LRAT, PLCD3, CHKA, CEPT1, PLA2G2C, PLD3, PLA2G4C, ATP11B, PITPNA, ATP8B1, PLA2G2F, PEBP1, PLA2G5, PLD4, ATP8B4, PLSCR1, ATP8B3, SGMS1, LPCAT2, PTDSS1, PITPNM3, PLA2G12B, PLA2G4E,
BDH1, PLD2, ATP8A1, ATP11C, ATP10A, PEMT, PLA2G2D, PLA2G12A, ATP8A2, CLC, ATP11A, PLA2G4B, LPCAT1, SGMS2, PLSCR4, PLA2G4A, LCAT, ATP10B, PLB1, PLA2G2A, ATP9A, PLA2G3, PEBP4, PLD6, PLA2G6,
PLD1, LYPLA1, PLSCR2, PLA2G4F, PLTP, PLSCR5, ABCB4, PLA2G10, PITPNM1, PLA2G4D, PLA2G1B, ATP10D, LYPLA2, PCYT1A, ATP8B2, LPCAT3, PNPLA6, PITPNB, PLSCR3, CHPT1, PCYT1B, PLA2G15, SCGB1A1, ARFGAP1, PLA2G2E,
MOGAT2, APOA5
